Gene list: Familial transthyretin amyloidosis
Species: Homo sapiens
Database: Enrichr library Rare Diseases AutoRIF Gene Lists
Set type: genes associated with a disease
Resource: https://amp.pharm.mssm.edu/geneshot/

Genes (62):
ADM STT3B POR APOE CACNA1A VIP STT3A MMP2 ARNT NPAS3 BDNF ACE EMB TLE5 UCHL1 RPE CASP3 COL2A1 TRPM2 TNF FAP GFAP RHO MAG REN
LEP POLE SERPINA1 HP GLS GDNF UBC LIF SFN PGP FAS MALL PGD MAK APP VEGFA EPO CD68 TTR BID TIMP1 FBN1 APOA1 IAPP MARCO
RBP4 WNT3 TGS1 DISC1 CTSE NPHS1 CREM KIT ANO1 MMP9 TIMP2 RNASEH1
